Aortic Root Dilatation
Homo sapiens, Harmonizome dataset DisGeNET Gene-Disease Associations

Link: https://www.disgenet.org/browser/0/1/0/C0238669
Set type: disease
Association: gene-disease associations curated from genetic association studies
Measurement: genetic association by data aggregation from genome-wide association and other genetic association studies

Genes (15):
- AGTR1 (angiotensin II receptor type 1)
- ARSB (arylsulfatase B)
- CCL19 (C-C motif chemokine ligand 19)
- FBN1 (fibrillin 1)
- FBN2 (fibrillin 2)
- GZMK (granzyme K)
- HLA-DQB2 (major histocompatibility complex, class II, DQ beta 2)
- HLA-DRB1 (major histocompatibility complex, class II, DR beta 1)
- HLA-DRB5 (major histocompatibility complex, class II, DR beta 5)
- NLRP6 (NLR family pyrin domain containing 6)
- PTPN11 (protein tyrosine phosphatase non-receptor type 11)
- RAET1L (retinoic acid early transcript 1L)
- REN (renin)
- SIRT1 (sirtuin 1)
- SMAD4 (SMAD family member 4)
